Disease: neurodevelopmental disorder with intellectual, visual, and language impairment
Species: Rattus norvegicus
Database: Alliance of Genome Resources disease annotations
Description: An autosomal dominant intellectual developmental disorder that is characterized by these cardinal features as well as motor delay, seizures, microcephaly, and dysmorphic features and that has material basis in heterozygous mutation in the PIP5K1C gene on chromosome 19p13.
Identifier: DOID:0081466
Parent terms: is a autosomal dominant intellectual developmental disorder
Evidence codes: IEA electronic annotation

Associated genes (1):
- Pip5k1c (phosphatidylinositol-4-phosphate 5-kinase type 1 gamma): implicated via orthology, IEA based on PIP5K1C (Hsa)
